phosphatidylcholine-retinol O-acyltransferase activity
Mus musculus, Gene Ontology annotations

Catalysis of the reaction: a 1,2-diacyl-sn-glycero-3-phosphocholine + all-trans-retinol--[retinol-binding protein] = a 2-acyl-sn-glycero-3-phosphocholine + an all-trans-retinyl ester + apo--[retinol-binding protein]. Recognizes the substrate both in free form and when bound to cellular-retinol-binding-protein, but has higher affinity for the bound form.

Identifier: GO:0047173
Parent terms: is a acyltransferase activity, transferring groups other than amino-acyl groups
Aspect: molecular function
Evidence codes: IBA biological aspect of ancestor; IEA electronic annotation; IMP mutant phenotype; ISO sequence orthology; ISS sequence or structural similarity

Genes annotated directly (1):
- Lrat (lecithin-retinol acyltransferase (phosphatidylcholine-retinol-O-acyltransferase)): enables, IMP (part of retinoid metabolic process) PMID:16115871; IMP PMID:28758396; IEA; ISS; 2 more
